# N-acylglucosamine 2-epimerase activity

Organism: Xenopus tropicalis
Source: Gene Ontology annotations
Aspect: molecular function
Evidence codes: IBA biological aspect of ancestor; IEA electronic annotation

Catalysis of the reaction: N-acyl-D-glucosamine = N-acyl-D-mannosamine.

Genes annotated directly (1):
- renbp (renin binding protein): enables, IEA; IBA

Identifier: GO:0050121
Parent terms: is a racemase and epimerase activity, acting on carbohydrates and derivatives
